Organism: Mus musculus
Source: Gene Ontology annotations
Aspect: cellular component
Evidence codes: IBA biological aspect of ancestor; IDA direct assay; IEA electronic annotation; ISO sequence orthology

Genes annotated directly (18):
- 2300002M23Rik (RIKEN cDNA 2300002M23 gene): located in, IDA (part of cartilage) PMID:18757743
- Abi3bp (ABI family member 3 binding protein): located in, IDA (part of ligament) PMID:18757743; IDA (part of tendon) PMID:18757743
- Adamtsl4 (ADAMTS-like 4): located in, IDA (part of ligament) PMID:18757743; IDA (part of tendon) PMID:18757743
- Ccdc80 (coiled-coil domain containing 80): located in, IDA (part of cartilage) PMID:18757743
- Col14a1 (collagen, type XIV, alpha 1): is active in, IBA | located in, IDA (part of left ventricle cardiac muscle) PMID:22906538; IDA (part of right ventricle cardiac muscle) PMID:22906538; IDA (part of ventricle cardiac muscle) PMID:22906538
- Ecm2: located in, IDA (part of ligament) PMID:18757743; IDA (part of periosteum) PMID:18757743; IDA (part of tendon) PMID:18757743
- Egflam (EGF-like, fibronectin type III and laminin G domains): located in, IDA (part of cartilage) PMID:18757743
- Igf1 (insulin-like growth factor 1): located in, ISO
- Kazald1 (Kazal-type serine peptidase inhibitor domain 1): is active in, IBA | located in, IDA (part of periosteum) PMID:18757743
- Mamdc2 (MAM domain containing 2): located in, IDA (part of cartilage) PMID:18757743
- Nav2 (neuron navigator 2): located in, IDA (part of ligament) PMID:18757743; IDA (part of tendon) PMID:18757743
- Nepn (nephrocan): located in, IDA (part of periosteum) PMID:18757743
- Smoc2 (SPARC related modular calcium binding 2): located in, IDA (part of cartilage) PMID:18757743
- Tnc (tenascin C): located in, IDA (part of metanephros) PMID:11767049
- Tnxb (tenascin XB): located in, IEA
- Vit (vitrin): is active in, IBA | located in, IDA (part of cartilage) PMID:18757743
- Vwa1 (von Willebrand factor A domain containing 1): located in, IDA (part of cartilage) PMID:18757743
- Vwc2 (von Willebrand factor C domain containing 2): located in, IDA PMID:18757743

Further genes annotated to more specific terms (211):
Acan, Adamts10, Adamtsl3, Adamtsl5, Adipoq, Aebp1, Ambn, Amelx, Aspn, Bcan, Bglap, Bgn, Bmper, Bsph1, Ccn1, Ccn2, Ccn3, Ccn4, Ccn5, Ccn6, Cdcp2, Chad, Chadl, Cilp, Cilp2,
Coch, Col10a1, Col11a1, Col11a2, Col12a1, Col16a1, Col18a1, Col1a1, Col1a2, Col20a1, Col22a1, Col24a1, Col26a1, Col27a1, Col2a1, Col3a1, Col5a1, Col5a2, Col5a3, Col6a1, Col6a2, Col6a3, Col8a1, Col8a2, Col9a1,
Col9a2, Col9a3, Comp, Creld1, Creld2, Crim1, Crispld2, Cthrc1, Dcn, Dmbt1, Dmp1, Dpt, Dspp, Ecm1, Edil3, Efemp1, Efemp2, Eln, Emid1, Emilin1, Emilin2, Emilin3, Epyc, Fbln1, Fbln2,
Fbln5, Fbln7, Fbn1, Fbn2, Fga, Fgb, Fgg, Fgl1, Fgl2, Fmod, Fn1, Fndc1, Fndc7, Fndc8, Gas6, Gldn, Hapln1, Hapln2, Hapln3, Hapln4, Hmcn1, Hmcn2, Hspg2, Ibsp, Igfals,
Igfbp1, Igfbp2, Igfbp3, Igfbp4, Igfbp5, Igfbp6, Igfbp7, Igfbpl1, Igsf10, Impg1, Impg2, Kcp, Kera, Lgi1, Lgi2, Lgi3, Lgi4, Lox, Loxl1, Loxl2, Loxl3, Loxl4, Ltbp1, Ltbp2, Ltbp3,
Ltbp4, Lum, Matn1, Matn2, Matn3, Matn4, Mepe, Mfap1a, Mfap1b, Mfap2, Mfap3, Mfap4, Mfap5, Mfge8, Mgp, Mmrn1, Mmrn2, Ncan, Ndnf, Nell2, Nyx, Ogn, Oit3, Omd, Optc,
Otog, Otol1, Pcolce, Pcolce2, Podn, Podnl1, Postn, Prelp, Pxdn, Reln, Rspo1, Rspo2, Rspo3, Rspo4, Sbspon, Sgpp1, Slit1, Slit2, Slit3, Smoc1, Sned1, Sparc, Sparcl1, Spock1, Spock2,
Spock3, Spon1, Spon2, Spp1, Srpx, Svep1, Tecta, Tectb, Tgfbi, Thbs1, Thbs2, Thbs3, Thbs4, Thsd4, Tinagl1, Tnfaip6, Tnn, Tnr, Tsku, Tspear, Vcan, Vtn, Vwa2, Vwa3a, Vwa3b,
Vwa5a, Vwa5b1, Vwa5b2, Vwa7, Vwce, Vwde, Vwf, Zp1, Zp2, Zp3, Zpld1

GO term: interstitial matrix
A type of extracellular matrix found in interstitial connective tissue, characterized by the presence of fibronectins, proteoglycans, and types I, III, V, VI, VII and XII collagens.
Identifier: GO:0005614
Parent terms: is a extracellular matrix
Child terms with annotated genes: gel phase of interstitial matrix (31); solid phase of interstitial matrix (193)
